histidine phosphotransfer kinase activity
Candida parapsilosis CDC317, Gene Ontology annotations

Serves as a phospho-His intermediate enabling the transfer of phospho group between a hybrid kinase and a response regulator.

Identifier: GO:0009927
Parent terms: is a protein kinase activity; is a molecular transducer activity
Aspect: molecular function
Evidence codes: IEA electronic annotation

Genes annotated directly (1):
- YPD1 (Ypd1p): enables, IEA
